endocytic vesicle membrane
Mus musculus, Gene Ontology annotations

The lipid bilayer surrounding an endocytic vesicle.

Identifier: GO:0030666
Parent terms: is a cytoplasmic vesicle membrane; is a bounding membrane of organelle; part of endocytic vesicle
Child terms with annotated genes: clathrin-coated endocytic vesicle membrane (15); phagocytic vesicle membrane (84)
Aspect: cellular component
Evidence codes: IDA direct assay; IEA electronic annotation; ISO sequence orthology; ISS sequence or structural similarity; TAS traceable author statement

Genes annotated directly (8):
- Csf3r (colony stimulating factor 3 receptor): located in, TAS; IEA
- Cubn (cubilin): located in, ISO
- Dync1li1 (dynein cytoplasmic 1 light intermediate chain 1): located in, ISS; IEA; ISO
- Rab11a (RAB11A, member RAS oncogene family): is active in, ISO | located in, ISS; IEA; ISO
- Rab11fip3 (RAB11 family interacting protein 3 (class II)): is active in, ISO | located in, ISS; IEA; ISO
- Scara5 (scavenger receptor class A, member 5): located in, TAS
- Scarb2 (scavenger receptor class B, member 2): located in, IDA PMID:29199275
- Smo (smoothened, frizzled class receptor): located in, TAS

Further genes annotated to more specific terms (98):
H2-T23, Rab39a, 2410137M14Rik, H2-M10.2, H2-D1, Pip4p2, H2-Q6, Slc9a9, Tlr2, Slc11a1, Tyrp1, H2-Q8, Mpeg1, Rab7b, H2-M10.3, Rab31, Ston2, Dmbt1, Rab5a, Vamp7, Epn2, Hvcn1, Sgip1, Pip4p1, Rab38,
Sec61a1, Tbc1d5, Btbd8, Ap2s1, H2-Q9, Ap2a1, Rilp, H2-M9, Ap2m1, H2-T5, H2-M10.5, H2-M10.1, Rab9, Tlr1, H2-T24, Slc48a1, Ap2b1, H2-M3, Inpp5b, H2-T22, Rab9b, H2-M2, H2-Q1, B2m, Ston1,
H2-M10.6, Lamp1, Tapbp, Pfpl, Tcirg1, H2-K1, Rab10, Rab32, Rapgef1, H2-Q4, H2-M1, Rab34, Appl2, Dnm2, Irgm1, Syt7, H2-M10.4, Pikfyve, H2-L, Tlr6, Clec4e, Coro1a, Rab22a, Tap1, Eps15,
Rab11b, Ap2a2, H2-Q7, H2-T3, Rab23, Anxa3, Rab20, Lamp2, Snap91, H2-M11, Rab8b, Mcoln1, H2-Q2, Slc18a3, Rab43, H2-T27, Rab8a, H2-Q10, Rab7, Mtmr4, Ocrl, H2-M5, Slc15a2
